cytoskeleton-nuclear membrane anchor activity
Xenopus tropicalis, Gene Ontology annotations

The binding activity of a molecule that brings together a cytoskeletal protein or protein complex and a nuclear membrane lipid or membrane-associated protein, in order to maintain the localization of the cytoskeleton at a specific location of the nuclear membrane.

Identifier: GO:0140444
Synonyms: cytoskeletal protein-nuclear membrane adaptor activity; cytoskeletal protein-nuclear membrane anchor activity; cytoskeleton nuclear membrane anchor activity; nuclear membrane-cytoskeleton anchor activity
Parent terms: is a protein-membrane adaptor activity
Aspect: molecular function
Evidence codes: IBA biological aspect of ancestor

Genes annotated directly (1):
- akap6 (A-kinase anchoring protein 6): enables, IBA
